Aplasia/Hypoplasia of the cerebellar vermis
Homo sapiens, DisGeNET, all sources

UMLS: C1855676
Class: Finding

Score 0.1 to 0.3 (30):
ACY1 CRX DYRK1A GUCY2D IMPDH1 KCNJ13 PCYT1A RPE65 TULP1 LRAT IQCB1 IFT140 RPGRIP1L SPECC1L CRB1 AIPL1 RAB3GAP2 SPATA7 RPGRIP1 CC2D2A NMNAT1 PGAP1 CEP290 USP45 TMEM67
RDH12 LCA5 EBF3 RD3 GDF6
